# TLP3 (AT2G47900)

Organism: Arabidopsis thaliana
Source: AGRIS AtRegNet

Confirmed direct targets, PMID 25533953 (1):
VND7
